Set: TG(14:1(9Z)/16:0/20:2n6)
Species: Homo sapiens
Database: Harmonizome dataset HMDB Metabolites of Enzymes
Link: http://www.hmdb.ca/metabolites/HMDB47780
Set type: metabolite
Association: protein-metabolite associations by manual literature curation
Measurement: association by literature curation

Genes (34):
- PNPLA4 (patatin like domain 4, phospholipase and triacylglycerol lipase)
- MGLL (monoglyceride lipase)
- LIPG (lipase G, endothelial type)
- APOE (apolipoprotein E)
- PNLIPRP2 (pancreatic lipase related protein 2 (gene/pseudogene))
- LIPE (lipase E, hormone sensitive type)
- CPT1A (carnitine palmitoyltransferase 1A)
- CEL (carboxyl ester lipase)
- CPT1B (carnitine palmitoyltransferase 1B)
- SLC27A1 (solute carrier family 27 member 1)
- CPT2 (carnitine palmitoyltransferase 2)
- MOGAT3 (monoacylglycerol O-acyltransferase 3)
- APOC3 (apolipoprotein C3)
- MOGAT1 (monoacylglycerol O-acyltransferase 1)
- PNLIPRP1 (pancreatic lipase related protein 1)
- P4HB (prolyl 4-hydroxylase subunit beta)
- MOGAT2 (monoacylglycerol O-acyltransferase 2)
- CETP (cholesteryl ester transfer protein)
- LIPA (lipase A, lysosomal acid type)
- LPL (lipoprotein lipase)
- CES1 (carboxylesterase 1)
- DGAT2 (diacylglycerol O-acyltransferase 2)
- PLB1 (phospholipase B1)
- LIPF (lipase F, gastric type)
- PNPLA3 (patatin like domain 3, 1-acylglycerol-3-phosphate O-acyltransferase)
- MTTP (microsomal triglyceride transfer protein)
- DGAT1 (diacylglycerol O-acyltransferase 1)
- APOB (apolipoprotein B)
- APOA1 (apolipoprotein A1)
- LIPC (lipase C, hepatic type)
- APOA5 (apolipoprotein A5)
- APOA4 (apolipoprotein A4)
- PNLIP (pancreatic lipase)
- CD36 (CD36 molecule (CD36 blood group))
